ESR1
Homo sapiens, Harmonizome dataset Pathway Commons Protein-Protein Interactions

estrogen receptor 1. This gene encodes an estrogen receptor, a ligand-activated transcription factor composed of several domains important for hormone binding, DNA binding, and activation of transcription. The protein localizes to the nucleus where it may form a homodimer or a heterodimer with estrogen receptor 2. Estrogen and its receptors are essential for sexual development and reproductive function, but also play a role in other tissues such as bone. Estrogen receptors are also involved in pathological processes including breast cancer, endometrial cancer, and osteoporosis. Alternative promoter usage and alternative splicing result in dozens of transcript variants, but the full-length nature of many of these variants has not been determined. [provided by RefSeq, Mar 2014] (NCBI Entrez Gene Database, 2099)

Link: http://www.ncbi.nlm.nih.gov/gene/2099
Set type: interacting protein
Association: protein-protein associations from low-throughput or high-throughput protein-protein interaction data
Measurement: association by data aggregation

Genes (878):
MBD2, UBTF, YWHAH, EXOSC4, ARFGAP2, HPCAL1, SRPK2, MED16, THRAP3, PRPF6, UIMC1, TBL2, RPL14, VAV2, BUD13, CSNK2B, ARHGEF4, STAT5A, RPL17, ACTC1, RPL11, RPS3A, GNA14, RPL32, TTC21B,
APOD, HSPD1, SPTAN1, PGAM5, SIN3A, MED27, GNAI1, SUPT16H, PRKRA, MYL6B, HCFC2, TRIM25, RPL7, SGK1, MYOD1, NR0B2, MPG, SURF6, ATAD2, NOS3, GCC2, SLC25A20, RPS6, SVIL, RARA,
NCOA6, BAG1, RPLP0, ILF2, PPP1CC, PTPN23, ING1, MRPS17, CAV1, SRSF2, PIAS3, DHX9, ARHGEF15, RBMX, HNRNPK, TRAM1, HNRNPAB, NR1H4, CYTH3, SYNGAP1, NUP153, CSE1L, BLOC1S1, HNRNPA2B1, TFF1,
POM121, MYH7, TXNRD1, RRP1, RPS27A, SMYD3, MED30, BCAS2, GNB4, UBN1, SMURF1, RPL8, RIMS2, SKI, MRPL44, KIF1A, PIK3R1, GNA11, PRMT1, RPS4X, POU4F2, SPTBN1, NPM1, KAT6A, NR0B1,
ACAD11, BDNF, DBN1, DSG1, SEC61B, ZNF512B, WASF1, MYL6, NCKAP1, PIK3R3, GRIP1, DDX21, JUN, MYH14, MYH13, CHUK, PABPC1L, GTF3C5, RAC3, AKT3, AKT1, RPL27A, FLG, MAP3K1, SP3,
ZFR, MTCH2, DHX15, TAF2, INTS1, PABPC1, RFC4, KAT5, KDM1A, MNAT1, PRPF31, SREBF1, RPS12, PBXIP1, SRA1, ACTR3, CGN, PREPL, SRC, DDX18, FLNA, GNB3, PSIP1, GAB1, CDC25B,
RBM39, PAK6, RBM47, POLR2D, XBP1, SETD7, SENP3, MKI67, ZNF366, CUL3, PPARG, HNRNPA1L2, SMARCA5, FKBPL, NUMA1, FKBP5, RPS16, RPL23A, MRPS15, KHDRBS1, BCLAF1, MYO6, TRIM59, NME2, SMARCA4,
EFTUD2, RPS6KA3, RBMXL2, CCAR1, MED23, NCOA5, YTHDF2, SIRT1, SKIL, XRCC5, AR, ARAP3, RPL23, RPL7A, CLTCL1, RBM43, CUEDC2, PDLIM1, DNTTIP2, PSMD1, RMDN3, RBCK1, ARPC2, RRP1B, PPIA,
SRSF7, CBLL1, RPL22, UBE2I, PPP5C, HSPA1L, VPS13D, MED13, SMC1A, MRPL45, CNTRL, POP1, HSP90AB1, H2AX, ACTN4, PLA2G7, TAP1, EP400, NCOA3, PSMB9, TP53, WASF2, LIMA1, GTF3C4, ARNT,
NCOA4, CEBPB, GOLGA3, KDM6B, NEFH, RABGEF1, S100A8, RPL18, MAPK1, SRPK1, GNA12, RBM23, EZH2, FKBP4, MYC, YBX3, FXR2, VPS41, PRR11, ACTN3, MYO1D, BTF3, RPSA, PBRM1, UBR3,
ZNHIT3, RPL24, CDC5L, MTA2, RDX, RPL10, EGFR, MTOR, SMAD2, HSPA4, RBBP6, ACTN1, HEXIM1, MRPS35, GTF3C1, ERBB2, CREBBP, ABCC5, RBBP5, PSMC5, RPL13AP3, SEMG2, NOP56, E2F1, MGMT,
DDX5, ATP5F1B, RPS3, HDAC2, ESRRA, UBC, NR2F6, RBBP4, GNB1, PES1, RTCB, EIF4G3, LYZ, CEBPA, SAFB, SLC30A9, SRSF3, DDX17, AKAP9, PIK3R2, MTDH, MAPKAPK2, MYO1B, ADAP1, BCAR1,
SIPA1L2, MLLT1, HDAC7, MED10, RLIM, SSR1, CYTH1, TAF1B, NFKB1, NRIP1, PARP1, STK31, MED24, UPF1, RRP12, PRKACA, HACD3, CCNE1, EP300, MED21, PABPC3, JUND, MED20, MAPK14, H4C6,
SENP5, PURA, HNRNPR, CHM, GSN, GTF2B, SPTBN2, GNAQ, SMTN, GNB2, SNRPD1, CUL4B, DNTTIP1, LARP1, ACTB, VAV3, DDX50, ARF6, USF1, CLTC, ASF1A, UBA52, TAF1A, PLEC, SMN2,
PSMD12, ASH2L, ISL1, RAN, MED6, MDM2, CNN1, BRI3BP, SCYL2, CHD3, ARSB, NCOR1, ZFP91, HEATR6, HRAS, VIM, CCNC, RPS13, YBX1, TDG, ATG2A, CWC15, EPS15L1, PTMA, SMARCD1,
HNRNPA3, PROSER2, SYNCRIP, BAZ1B, SMARCE1, DNMT1, LINC00312, XPO1, ILF3, MED7, FTSJ3, POU2F2, LARP4, TNFRSF14, ATF1, CDK8, H2BC12L, PTPN1, GFAP, CDKN1A, RXRA, HNRNPF, NELFB, GTPBP4, CDK7,
TOGARAM1, SF3B3, RPL13A, MMS19, RPN1, DAP3, GAPDH, RPS25, BICD1, KATNAL2, LONP1, BARD1, HSPB1, VMAC, RFC2, COIL, BAZ1A, U2SURP, RPL13, POF1B, DNAH2, PHB2, HNRNPD, FLNC, PGR,
PDPK1, IL25, NCCRP1, MYH9, CEP290, PTPN6, TCF20, POLR1E, ZDHHC21, IRS2, STAT3, EIF4A1, CRIPAK, RPS26, GNL2, OTUB1, HNRNPH2, KDM5A, NSD1, ACSM2B, CLCF1, TBL1XR1, RPLP0P6, RPL21, GSTM3,
APC, RPL6, DDX54, GNAI2, TF, HNRNPM, EHMT2, TOP2B, RANBP9, UTP14A, SMAD3, HR, RNF4, UTP3, LUC7L3, RPL18A, GNA13, SPOP, MIDEAS, MRPS6, LACTB, RBM10, MECP2, HNRNPU, RBM25,
HP1BP3, IRS1, SND1, FOS, PTGES3, EIF3I, RPN2, DOK1, POLR2A, U2AF2, RPL3, KAT2A, DLGAP4, WDR18, SMARCD3, WDR5, MRPS31, JUNB, PHB1, SF3A1, DDX41, HSPA9, MYH7B, CCNT1, MMP16,
ZBTB35, SHOC2, RFC1, LRIF1, TRIM28, CITED1, LAD1, ESR2, AHRR, PPID, HSPA1B, NCOA2, MED17, COPS5, MRPS21, NOLC1, GSK3B, PRDX3, RPS2, SERPINH1, TFRC, SP1, RPL3L, LMO4, ZNF638,
HNRNPCL1, UBE3A, PABPC5, SNW1, ZBTB16, LDB1, WDR5B, XRCC6, STAU1, EDF1, PGC, LGALS7B, RPS14, NAT10, DECR1, ZC3H18, TRIM24, DOK6, SP2, TSC1, WNK4, REXO4, HNRNPA1, HNRNPUL1, LYAR,
TADA3, PIP, THRA, CYTH2, PIK3CA, RPS20, ANXA2, FOXO4, GIGYF1, CAPZB, KLF5, CENPT, RPL36A, ZSWIM9, RPS18, G3BP2, ABI2, EIF2A, CDK11B, PPARGC1A, MYLK2, KRI1, HNF4A, HSPA6, RPS9,
ARHGDIA, SRRM1, SGK3, HSP90AA1, FHL1, SPOUT1, GOLGA4, CHD4, PIAS2, SF1, RPL5, ABI1, SF3B1, SOS2, BRD8, RPL29, KANK2, RPS4Y1, SMARCB1, RNF31, MRPS22, NOP2, ZNF398, RPL36AL, FOXM1,
GTF3C2, STUB1, MRPS27, EEF1A2, WIPI1, LRRC59, KRT1, THOC6, RPS24, RPL28, PPRC1, RPL19, HEATR4, ARG1, IQGAP1, BRCA1, MED14, EPS8, ITGB3BP, SRSF5, RALY, FMR1, PTCD3, THEM6, DKC1,
EIF4G1, RNF14, UBB, SRSF6, NCOA1, MRPS5, CCDC106, SERBP1, CTTN, UNC45A, RELA, FLNB, CYFIP2, JUP, EWSR1, ZDHHC7, H1-2, PELP1, ANAPC5, HCFC1, NR2C1, DNM1L, ALKBH7, GTF3C3, PNRC2,
GNAI3, KDM4B, FHL2, CWC27, CALM1, PRKDC, COPB2, SPRR1B, LCOR, DDX3Y, EPPK1, SLC25A5, MRPS2, HNRNPA0, BRK1, ZC3HAV1, SLC7A6, FOXO1, TCOF1, UBAP2L, PRDX4, NR2C2, SHROOM3, DDX39A, RFX4,
PRDX2, TUBA1B, PRDM2, DDX27, DNAJB11, RBFOX2, CPT1A, MRPS9, AHR, SCN1A, RPS27L, RPL37A, ANKFY1, CACUL1, GTF2H1, MKNK2, FOXO3, EPB41L5, AP2M1, GNA15, PPARGC1B, IKBKE, HIF1A, SIN3B, PAGR1,
SMAD4, KMT2D, PIAS1, S100A7, TAF10, ARID5A, NPPA, TSC2, RGS3, AHNAK, GADD45B, FAM120A, LRRC1, SFN, ITK, MTA1, STRN, MED1, SLC1A2, FLII, ASXL1, MYBBP1A, NBPF8, MEN1, RPS17,
NCOR2, TUBB1, HDAC1, RBBP7, CCNH, RPS15A, GADD45A, TAB2, TEX10, NCBP1, SERPINB4, HDAC4, MYO3B, BTK, MYO1C, AIFM1, MYH4, TRIP12, GADD45G, RACK1, GNG2, MSH6, SHC1, TUBA1A, ATP9A,
MAPK3, BLCAP, NEBL, RPS11, MTA3, ABL1, COPG2, ATAD3C, GSPT1, GOLGA2, TBP, AKT2, LAS1L, SUMO1, TRRAP, GRB2, BCL3, G3BP1, HDAC5, TECR, AKAP13, PRMT2, TRAF6, SOS1, NUP205,
PAK1, YWHAQ, ACTR2, RSL1D1, HTATSF1, WDR62, EXOSC10, PFN1, PWP1, PRKCZ, NCOA7, NUCLEOLIN, SRSF1, RPL4, CDK2, NOP58, SMARCC2, CDC16, HDAC9, CHD9, LUZP2, POU2F1, ZBTB17, MACROD1, TUBB,
POU4F1, PKP3, AP2A1, RPL15, RPF2, MED12, DDX3X, CAPRIN1, DUT, PURB, CTNNB1, SMARCA2, AKAP8, RAC1, HAX1, NDRG2, FUS, IGF1R, SRRM2, HSPA8, ANP32A, DEK, TOP2A, EMD, TRIP4,
THRB, MUC1, HSPA5, RPL10A, EDC4, DHX30, RBM28, LCK, CBR1, RPS6KB1, TAF15, PRPH, MAPK11, NKRF, RPL12, PTEN, SAFB2, RUVBL2, RPS6KA1, GLYR1, GNAL, PPP1CA, POLR1B, HDAC3, ATAD3A,
PRRC2C, RPS8, MED4, RPS23, IGF1, PIK3R4, MSH2, RRBP1, NR2F1, TOP1, CDH1, PRP4K, RPL36, CLASP2, MVP, LAMB1, BAIAP2L1, CCND1, WDR36, RPS7, FIP1L1, MED25, CSNK2A1, GNL3, ASB2,
RUVBL1, RBM14, CPSF6
